Tex12
Mus musculus, miEAA, miRTarBase mature

microRNAs (3):
- mmu-miR-344d-3p
- mmu-miR-344e-3p
- mmu-miR-410-3p
